microRNA set: Fam101b
Species: Mus musculus
Database: miEAA, miRTarBase mature

microRNAs (3):
- mmu-miR-297a-5p
- mmu-miR-34b-5p
- mmu-miR-9-5p
